L-phosphoserine phosphatase activity
Drosophila melanogaster, Gene Ontology annotations

Catalysis of the reaction: O-phospho-L-serine + H2O = L-serine + phosphate, on a free amino acid.

Identifier: GO:0036424
Parent terms: is a phosphatase activity
Aspect: molecular function
Evidence codes: IBA biological aspect of ancestor; IEA electronic annotation; ISS sequence or structural similarity

Genes annotated directly (1):
- aay (astray): enables, IEA; ISS; IBA
